Organism: Rattus norvegicus
Source: Alliance of Genome Resources disease annotations
Evidence codes: IDA direct assay; IEA electronic annotation; IEP expression pattern; IMP mutant phenotype

Associated genes (30):
- Ctns (cystinosin, lysosomal cystine transporter): implicated via orthology, IEA based on ERS1 (Sce)
- Th (tyrosine hydroxylase): marker, IEP PMID:16396986
- Cyp2c66 (cytochrome P450, family 2, subfamily c, polypeptide 66): implicated via orthology, IEA based on CYP2C9 (Hsa)
- Epo (erythropoietin): marker via orthology, IEA based on EPO (Hsa)
- Prl (prolactin): marker via orthology, IEA based on PRL (Hsa)
- Prl2b1 (prolactin family 2, subfamily B, member 1): marker via orthology, IEA based on PRL (Hsa)
- Pnmt (phenylethanolamine-N-methyltransferase): marker, IEP PMID:15494609
- Akt2 (AKT serine/threonine kinase 2): implicated via orthology, IEA based on AKT2 (Hsa)
- Grin2b (glutamate ionotropic receptor NMDA type subunit 2B): marker, IEP PMID:20056114
- Cyp2c55 (cytochrome P450, family 2, subfamily c, polypeptide 55): implicated via orthology, IEA based on CYP2C9 (Hsa)
- Agtr2 (angiotensin II receptor, type 2): implicated via orthology, IEA based on AGTR2 (Hsa)
- Prl3d4 (prolactin family 3, subfamily D, member 4): marker via orthology, IEA based on PRL (Hsa)
- Prl2c1 (prolactin family 2, subfamily C, member 1): marker via orthology, IEA based on PRL (Hsa)
- Prl8a5 (prolactin family 8, subfamily A, member 5): marker via orthology, IEA based on PRL (Hsa)
- Prl8a7 (prolactin family 8, subfamily A, member 7): marker via orthology, IEA based on PRL (Hsa)
- Prl7a3 (prolactin family 7, subfamily A, member 3): marker via orthology, IEA based on PRL (Hsa)
- Ucp3 (uncoupling protein 3): implicated via orthology, IEA based on UCP3 (Hsa)
- Prl2a1 (prolactin family 2, subfamily A, member 1): marker via orthology, IEA based on PRL (Hsa)
- Abcc8 (ATP binding cassette subfamily C member 8): implicated, IMP PMID:18776135
- Gck (glucokinase): implicated via orthology, IEA based on GCK (Hsa)
- Prl3b1 (prolactin family 3, subfamily B, member 1): marker via orthology, IEA based on PRL (Hsa)
- Cdk7 (cyclin-dependent kinase 7): implicated via orthology, IEA based on KIN28 (Sce)
- Crh (corticotropin releasing hormone): implicated, IDA PMID:12606499
- Hnf4a (hepatocyte nuclear factor 4, alpha): implicated via orthology, IEA based on HNF4A (Hsa)
- Prl7c1 (prolactin family 7, subfamily c, member 1): marker via orthology, IEA based on PRL (Hsa)
- Cyp2c24 (cytochrome P450, family 2, subfamily c, polypeptide 24): implicated via orthology, IEA based on CYP2C9 (Hsa)
- Prl7a4 (prolactin family 7, subfamily A, member 4): marker via orthology, IEA based on PRL (Hsa)
- Ppp1r3a (protein phosphatase 1, regulatory subunit 3A): implicated via orthology, IEA based on PPP1R3A (Hsa)
- Glud1 (glutamate dehydrogenase 1): implicated via orthology, IEA based on GLUD1 (Hsa)
- Prl7a1l-ps1 (prolactin family 7, subfamily a, member 1 like, pseudogene): marker via orthology, IEA based on PRL (Hsa)

Further genes annotated to more specific terms (10):
- Slc25a36-ps1 (solute carrier family 25 member 36, pseudogene 1)
- Insr (insulin receptor)
- Hadh (hydroxyacyl-CoA dehydrogenase)
- Kcnj11 (potassium inwardly-rectifying channel, subfamily J, member 11)
- Tbx19 (T-box transcription factor 19)
- Hmgcs2 (3-hydroxy-3-methylglutaryl-CoA synthase 2)
- Cpt1a (carnitine palmitoyltransferase 1A)
- Slc25a36 (solute carrier family 25 member 36)
- Slc16a1 (solute carrier family 16 member 1)
- Slc25a36l1 (solute carrier family 25 (pyrimidine nucleotide carrier ), member 36-like 1)

Disease: hypoglycemia
A glucose metabolism disease that is characterized by abnormally low levels of blood glucose.
Identifier: DOID:9993
Synonyms: Fasting Hypoglycemia; hypoglycaemia; Postabsorptive Hypoglycemia; Postprandial Hypoglycemia; Reactive Hypoglycemia
Parent terms: is a endocrine pancreas disease; is a glucose metabolism disease
Child terms with annotated genes: adrenocorticotropic hormone deficiency (1); HMG-CoA synthase 2 deficiency (1); carnitine palmitoyltransferase I deficiency (1); leucine-sensitive hypoglycemia of infancy (1); hypoinsulinemic hypoglycemia with hemihypertrophy (1); hyperinsulinemic hypoglycemia (11)
